pyrimidine ribonucleoside monophosphate metabolic process
Homo sapiens, Harmonizome dataset GO Biological Process Annotations 2015

The chemical reactions and pathways involving pyrimidine ribonucleoside monophosphate, a compound consisting of a pyrimidine base linked to a ribose sugar esterified with phosphate on the sugar. (Gene Ontology, GO_0009173)

Link: http://amigo.geneontology.org/amigo/term/GO:0009173
Set type: biological process

Genes (11):
- CAD (carbamoyl-phosphate synthetase 2, aspartate transcarbamylase, and dihydroorotase)
- CMPK1 (cytidine/uridine monophosphate kinase 1)
- DHODH (dihydroorotate dehydrogenase (quinone))
- DPYD (dihydropyrimidine dehydrogenase)
- UCK1 (uridine-cytidine kinase 1)
- UCK2 (uridine-cytidine kinase 2)
- UCKL1 (uridine-cytidine kinase 1 like 1)
- UMPS (uridine monophosphate synthetase)
- UPP1 (uridine phosphorylase 1)
- UPP2 (uridine phosphorylase 2)
- UPRT (uracil phosphoribosyltransferase homolog)
